Salmonella phage PMBT28: curated Gene Ontology annotations
Source: UniProt-GOA
Evidence codes: IDA direct assay; ISS sequence or structural similarity

DNA polymerase activity (molecular function, GO:0034061)
- dpoZ (DNA polymerase DpoZ): enables, ISS

dATP diphosphatase activity (molecular function, GO:0008828)
- A0A2L0V161 (dATP/dGTP diphosphohydrolase): enables, ISS

dGTP diphosphatase activity (molecular function, GO:0036217)
- A0A2L0V161: enables, ISS

hydrolase activity (molecular function, GO:0016787)
- datZ (dATP triphosphohydrolase): enables, IDA PMID:33926954
